Localized scleroderma
Homo sapiens, Enrichr library Rare Diseases AutoRIF Gene Lists

Set type: genes associated with a disease
Resource: https://amp.pharm.mssm.edu/geneshot/

Genes (110):
ACE, ACR, ACTA2, APP, ARC, BAD, BCR, BID, BLM, C2, C3, C4A, C4B, C5, C6, CCL17, CCL2, CCL5, CCN2, CCR4, CD163, CD19, CD1A, CD34, CD4,
CD55, CD59, CD68, CENPA, CENPB, CFP, CIC, COIL, COL1A1, COL1A2, COL3A1, CRP, CTSK, CXCL10, CXCL9, DCN, DR1, EGFR, EXOSC10, FBN1, FES, FGF1, FLI1, FOXP3, HLA-A,
HLA-B, HLA-C, HLA-DRB1, HP, IAPP, ICAM1, IL10, IL13, IL17C, IL6, ITCH, KIT, LAT, LEP, LEPR, LMNA, MAL, MALL, MARS1, MKI67, MMP1, MOS, MSC, MYB, NSF,
PAH, PALM, PAM, PCNA, PDC, PDF, PDGFB, PDGFRB, PIP, POMC, PRKN, PTEN, PTK2, RHO, RO60, SMAD2, SMAD3, SNRPF, SNRPN, SP1, SP3, SRC, SSB, STAT3, TGFB1,
TGFB2, TGFB3, TLR4, TNF, TOP2A, TTPA, UBC, VWF, XRCC6, ZBTB7B
